MP:0000693 spleen hyperplasia
Mus musculus, Enrichr library MGI Mammalian Phenotype 2017

Set type: genes associated with a phenotype

Genes (75):
- Ackr4 (atypical chemokine receptor 4)
- Asxl1 (ASXL transcriptional regulator 1)
- Bcl2l11 (BCL2 like 11)
- Bcl6 (B cell leukemia/lymphoma 6)
- Bhlhe40 (basic helix-loop-helix family, member e40)
- Bmf (BCL2 modifying factor)
- Bnip3l (BCL2/adenovirus E1B interacting protein 3-like)
- Cbl (Cbl proto-oncogene)
- Ccne1 (cyclin E1)
- Cdkn1a (cyclin dependent kinase inhibitor 1A)
- Cdkn1b (cyclin dependent kinase inhibitor 1B)
- Cdkn2b (cyclin dependent kinase inhibitor 2B)
- Cdkn2c (cyclin dependent kinase inhibitor 2C)
- Cftr (CF transmembrane conductance regulator)
- Cish (cytokine inducible SH2-containing protein)
- Cyp19a1 (cytochrome P450, family 19, subfamily a, polypeptide 1)
- Dido1 (death inducer-obliterator 1)
- Dtx1 (deltex 1, E3 ubiquitin ligase)
- Fli1 (Fli1 proto-oncogene, ETS transcription factor)
- Foxo3 (forkhead box O3)
- Gadd45b (growth arrest and DNA-damage-inducible 45 beta)
- Cycs (cytochrome c, somatic)
- Gpr83 (G protein-coupled receptor 83)
- Hmox1 (heme oxygenase 1)
- Hprt1 (hypoxanthine phosphoribosyltransferase 1)
- Ikzf1 (IKAROS family zinc finger 1)
- Il10 (interleukin 10)
- Il10rb (interleukin 10 receptor, beta)
- Il2 (interleukin 2)
- Il2rg (interleukin 2 receptor, gamma chain)
- Il6st (interleukin 6 signal transducer)
- Ing2 (inhibitor of growth family, member 2)
- Inpp5d (inositol polyphosphate-5-phosphatase D)
- Irf8 (interferon regulatory factor 8)
- Itgal (integrin alpha L)
- Kit (Kit proto-oncogene receptor tyrosine kinase)
- Klf13 (Kruppel-like transcription factor 13)
- Lat (linker for activation of T cells)
- Lcn2 (lipocalin 2)
- Ldha (lactate dehydrogenase A)
- Lgals9 (lectin, galactose binding, soluble 9)
- Ltb (lymphotoxin B)
- Lyn (Lyn proto-oncogene, Src family tyrosine kinase)
- Mark2 (MAP/microtubule affinity regulating kinase 2)
- Mfge8 (milk fat globule EGF and factor V/VIII domain containing)
- Mir144 (microRNA 144)
- Mir451a (microRNA 451a)
- Nckap1l (NCK associated protein 1 like)
- Neu1 (neuraminidase 1)
- Pawr (pro-apoptotic WT1 regulator)
- Plcg2 (phospholipase C, gamma 2)
- Ppia (peptidylprolyl isomerase A)
- Ppm1d (protein phosphatase 1D magnesium-dependent, delta isoform)
- Ptgs2 (prostaglandin-endoperoxide synthase 2)
- Ptpn2 (protein tyrosine phosphatase, non-receptor type 2)
- Ptpn22 (protein tyrosine phosphatase, non-receptor type 22 (lymphoid))
- Ptprc (protein tyrosine phosphatase receptor type C)
- Rad50 (RAD50 double strand break repair protein)
- Relb (Relb proto-oncogene, NFKB subunit)
- Zfp36 (zinc finger protein 36)
- Sac3d1 (SAC3 domain containing 1)
- Sell (selectin, lymphocyte)
- Sh2b3 (SH2B adaptor protein 3)
- Sipa1 (signal-induced proliferation associated gene 1)
- Lat2 (linker for activation of T cells family, member 2)
- Spi1 (Spi-1 proto-oncogene)
- Tank (TRAF family member-associated Nf-kappa B activator)
- Tcra (T cell receptor alpha chain)
- Tnfrsf11a (tumor necrosis factor receptor superfamily, member 11a, NFKB activator)
- Tnip1 (TNFAIP3 interacting protein 1)
- Trap1 (TNF receptor-associated protein 1)
- Trgj2 (T cell receptor gamma joining 2)
- Trp53 (transformation related protein 53)
- Ung (uracil DNA glycosylase)
- Was (Wiskott-Aldrich syndrome)
